# ENSG00000215472

Organism: Homo sapiens
Source: Enrichr library huMAP
Set type: proteins that physically interact with the named protein or belong to its complex
Resource: http://proteincomplexes.org/

Genes (86):
NOP58, RPLP2, RACK1, SLC25A3, ATP5PO, SRPK1, RPS14, UBA52, SSB, RPL12, RPL26, RPL18, ATP5F1C, RPLP0, RPS27A, RPL35, RPSA, RPL10, RPS5, MYH7B, RPL7, RPS27, YBX1, RPS13, RPL31,
RPS20, EEF1G, RPL23A, HNRNPU, RPL15, RPL9, RPL7A, RPS3, G3BP1, RPL14, RPL34, CANX, FAU, HSP90AB1, EEF2, EEF1A1, RPL37A, PABPC1, NOLC1, RPL23, RPS12, EIF2S1, RPL26L1, RPS15, RPS15A,
RPS7, SLC25A5, RPL11, RPL24, RPS11, EBNA1BP2, RPS9, SRP14, RPL13, RPL10A, GRWD1, SLC25A6, RPL27, NOP10, RPL37, RPL36, RPL35A, RPL39, RPL30, RPL3, RPS25, RPL22, RPL27A, RPS23, MTHFD1,
MTHFD1L, RPS4X, BTF3, NAP1L1, RPL6, RPS8, HNRNPC, RPL21, RPS19, TUFM, RPS3A
